Organism: Pseudomonas aeruginosa PAO1
Source: Gene Ontology annotations
Aspect: molecular function
Evidence codes: IBA biological aspect of ancestor; IEA electronic annotation; IMP mutant phenotype

Genes annotated directly (2):
- argF: enables, IEA; IBA
- arcB: enables, IMP PMID:6438064; IEA; IBA

GO term: ornithine carbamoyltransferase activity
Catalysis of the reaction: carbamoyl phosphate + L-ornithine = phosphate + L-citrulline.
Identifier: GO:0004585
Parent terms: is a carboxyl- or carbamoyltransferase activity
